Organism: Rattus norvegicus
Source: Gene Ontology annotations
Aspect: biological process
Evidence codes: IBA biological aspect of ancestor; IDA direct assay; IEA electronic annotation; IEP expression pattern; IMP mutant phenotype; ISO sequence orthology; ISS sequence or structural similarity

Genes annotated directly (26):
- Catsper2 (cation channel, sperm associated 2): acts upstream of or within, ISO | involved in, IEA; IBA
- Met (MET proto-oncogene, receptor tyrosine kinase): involved in, IMP PMID:12399538
- Drc7 (dynein regulatory complex subunit 7): involved in, IBA; IEA; ISO
- Tssk4 (testis-specific serine kinase 4): acts upstream of, ISO | involved in, IEA; ISO
- Fsip2 (fibrous sheath-interacting protein 2): acts upstream of or within positive effect, ISO
- Ldhc (lactate dehydrogenase C): acts upstream of or within, ISS; ISO
- Ttll8 (tubulin tyrosine ligase like 8): involved in, IBA; IEA; ISO
- Spem3 (SPEM family member 3): involved in, IBA
- Tmem232 (transmembrane protein 232): acts upstream of or within, ISO | involved in, ISS; IBA; ISO
- Catsperd (catsper channel auxiliary subunit delta): involved in, ISS; IBA; ISO
- Dnah1 (dynein, axonemal, heavy chain 1): acts upstream of or within, ISO | involved in, ISS; IBA; IEA; ISO
- Iqub (IQ motif and ubiquitin domain containing): involved in, ISS; IBA; IEA; ISO
- Tekt5 (tektin 5): involved in, IDA PMID:17924527; ISO
- Atp1a4 (ATPase Na+/K+ transporting subunit alpha 4): acts upstream of or within, ISO | involved in, IDA PMID:12112599; ISS; ISO
- Tekt2 (tektin 2): acts upstream of or within, ISO | involved in, ISS; IEA; ISO
- Drc4 (dynein regulatory complex subunit 4): involved in, IBA; ISO
- Spmip10 (sperm microtubule inner protein 10): acts upstream of or within, ISO | involved in, IBA; IEA; ISO
- Mst1 (macrophage stimulating 1): involved in, IEP PMID:8858136
- Catsper1 (cation channel, sperm associated 1): acts upstream of or within, ISO | involved in, IEA; IBA
- Efhb (EF hand domain family, member B): involved in, IBA; ISO
- Efcab9 (EF-hand calcium binding domain 9): involved in, IBA; IEA; ISO
- Spag8 (sperm associated antigen 8): involved in, IBA; ISO
- Ropn1 (rhophilin associated tail protein 1): acts upstream of or within, ISO | involved in, ISS; IBA; IEA
- Ropn1l (rhophilin associated tail protein 1-like): acts upstream of or within, ISO | involved in, IBA; IEA
- Cabs1 (calcium binding protein, spermatid associated 1): involved in, ISS; IBA; IEA; ISO
- Catsper4 (cation channel, sperm associated 4): acts upstream of or within, ISO | involved in, IEA; IBA

Genes annotated directly: involved in, IEA; ISO (28):
Akap3, Catsperz, Cep78, Cfap107, Cfap141, Cfap161, Cfap276, Cfap52, Cfap65, Cfap68, Cimap1a, Dnhd1, Drc5, Dusp21, Efcab6, Efhc1, Efhc2, Fam170a, Gk2, Hoatz, Lrrc23, Pacrg, Spmip11, Spmip9, Tbc1d21,
Tektip1, Ttc21a, Ttll3

Genes annotated directly: involved in, ISO (38):
Adam3, Armc12, Armc3, Catspert, Cfap126, Cfap144, Cfap210, Cfap251, Cfap77, Cfap90, Cfap95, Cimip2b, Cimip2c, Ddx4, Dnaaf6, Dusp3, Ing2, Pierce1, Pierce2, Prss55, Qrich2, Septin4, Slc22a16, Slc9b1, Slc9b2,
Spaca9, Spmip5, Spmip6, Spmip8, Tle6, Tssk6, Tuba1a, Tubb3, Tubb4a, Tubb4b, Tubb5, Tubb6, Zmynd12

Genes annotated directly: acts upstream of or within, ISO | involved in, IBA (5):
Catsper3, Lztfl1, Nme8, Prm3, Txndc2

Genes annotated directly: acts upstream of or within, ISO (47):
Wt1, Odad3, Ccdc39, Nphp4, Kiaa0319l, Eno4, Garin5b, Ash1l, Ly6k, Cfap61, Garin5a, Ccdc40, Chrna7, Slc22a14, Tmf1, Taf7l, Celf3, H1f6, Rabl2, Dnai1, Dnaja1, Pgk2, Vps13a, Spata33, Garin3,
Tnp2, Dnah5, Ccdc146, Cacna1e, Armc2, Slirp, Inpp5b, Pltp, Insl6, Pdcl2, Dpcd, Apob, Spag6l, Dnah11, Ttll5, Cfap69, Ccnyl1, Spem1, Neurl1, Ttll1, Slc9c1, Cfap70

Genes annotated directly: acts upstream of or within, ISO | involved in, ISO (7):
- Bbof1 (basal body orientation factor 1)
- Cfap45 (cilia and flagella associated protein 45)
- Cfap53 (cilia and flagella associated protein 53)
- Enkur (enkurin, TRPC channel interacting protein)
- Gapdhs (glyceraldehyde-3-phosphate dehydrogenase, spermatogenic)
- Garin2 (golgi associated RAB2 interactor family member 2)
- Nsun7 (NOP2/Sun RNA methyltransferase family member 7)

Genes annotated directly: involved in, ISS; IEA; ISO (10):
- Atp2b4 (ATPase plasma membrane Ca2+ transporting 4)
- Cimip2a (ciliary microtubule inner protein 2A)
- Mns1 (meiosis-specific nuclear structural 1)
- Pfn4 (profilin family, member 4)
- Septin12 (septin 12)
- Tekt1 (tektin 1)
- Tekt3 (tektin 3)
- Tekt4 (tektin 4)
- Tektl1 (tektin like 1)
- Tnp1 (transition protein 1)

Genes annotated directly: involved in, ISS; ISO (11):
Ribc2, Cfap20, Sord, Nme7, Saxo4, Adcy3, Tex101, Mycbpap, Ribc1, Smcp, Akap4

Genes annotated directly: acts upstream of or within, ISO | involved in, IEA; ISO (4):
- Cfap44 (cilia and flagella associated protein 44)
- Dnaaf11 (dynein axonemal assembly factor 11)
- Cfap43 (cilia and flagella associated protein 43)
- Cfap58 (cilia and flagella associated protein 58)

Further genes annotated to more specific terms (42):
- Bbs2 (Bardet-Biedl syndrome 2)
- Bbs4 (Bardet-Biedl syndrome 4)
- Cabcoco1 (ciliary associated calcium binding coiled-coil 1)
- Ccdc159 (coiled-coil domain containing 159)
- Ccdc181 (coiled-coil domain containing 181)
- Ccdc183 (coiled-coil domain containing 183)
- Ccdc188 (coiled-coil domain containing 188)
- Ccdc38 (coiled-coil domain containing 38)
- Cep128 (centrosomal protein 128)
- Cep131 (centrosomal protein 131)
- Cep70 (centrosomal protein 70)
- Cfap119 (cilia and flagella associated protein 119)
- Cfap157 (cilia and flagella associated protein 157)
- Cfap206 (cilia and flagella associated protein 206)
- Cfap47 (cilia and flagella associated protein 47)
- Cfap54 (cilia and flagella associated protein 54)
- Cfap57 (cilia and flagella associated protein 57)
- Cfap97d1 (CFAP97 domain containing 1)
- Dnah12 (dynein, axonemal, heavy chain 12)
- Dnah3 (dynein, axonemal, heavy chain 3)
- Dnah7 (dynein, axonemal, heavy chain 7)
- Dnali1 (dynein, axonemal, light intermediate chain 1)
- Drc1 (dynein regulatory complex subunit 1)
- Drc9 (dynein regulatory complex subunit 9)
- Dzip1 (DAZ interacting zinc finger protein 1)
- Ift81 (intraflagellar transport 81)
- Ift88 (intraflagellar transport 88)
- Iqcn (IQ motif containing N)
- Klc3 (kinesin light chain 3)
- Lrrc46 (leucine rich repeat containing 46)
- Meig1 (meiosis/spermiogenesis associated 1)
- Misfa (mitochondrial sheath formation associated)
- Pla2g3 (phospholipase A2, group III)
- Poc1b (POC1 centriolar protein B)
- Rsph6a (radial spoke head 6 homolog A)
- Spag16 (sperm associated antigen 16)
- Spef2 (sperm flagellar and cilia associated 2)
- Tpgs1 (tubulin polyglutamylase complex subunit 1)
- Ttc12 (tetratricopeptide repeat domain 12)
- Ube2b (ubiquitin-conjugating enzyme E2B)
- Vdac3 (voltage-dependent anion channel 3)
- Yif1b (Yip1 interacting factor homolog B, membrane trafficking protein)

GO term: flagellated sperm motility
The directed, self-propelled movement of a cilium (aka flagellum) that contributes to the movement of a flagellated sperm.
Identifier: GO:0030317
Synonyms: flagellated sperm movement; sperm flagellum movement; sperm flagellum movement involved in flagellated sperm motility; sperm flagellum movement involved in flagellated sperm movement
Parent terms: is a cilium-dependent cell motility; is a cilium movement involved in cell motility; is a sperm motility
Child terms with annotated genes: sperm flagellum assembly (72)
